Curated gene-disease associations, DisGeNET
Organism: Homo sapiens

Seborrhea-Like Dermatitis with Psoriasiform Elements: ZNF750
Seborrheic keratosis: PIK3CA, FGFR3
Seckel syndrome 1: ATR, PCNT, CEP152
Secondary Adrenal Insufficiency: NFKB2
Secondary Peritonitis: C5, GSK3B, IFNG
Secondary hypothyroidism: TSHB, TRHR, SLC30A10
See-Saw Nystagmus: RPGRIP1
Segawa syndrome: TH
Segmental Autonomic Dysfunction: ECE1
Seizures, intractable: PIGQ
Selective immunoglobulin A deficiency: TNFRSF13B
Self-Healing Collodion Baby: TGM1, ALOX12B, ALOXE3
Senile Plaques: APP, MAOB
Senile cardiac amyloidosis: TTR
Senior-Loken Syndrome 1: NPHP1
Senior-Loken Syndrome 5: IQCB1
Sensation Disorders: PDYN
Sense of smell altered: LPAR1
Sensorimotor neuropathy: ABHD12
Sensorineural hearing loss, bilateral: OTOF, GSDME, MYO1C
Sensorineural hearing loss, progressive bilateral postlingual: CEACAM16
Sensory Disorders: PDYN
Sensory ataxic neuropathy, dysarthria, and ophthalmoparesis: POLG, TWNK
Senter syndrome: GJB2, GJB6
Separation Anxiety Disorder: DRD4
Septic Phlebitis, Sagittal Sinus: F5, PLAU, PROS1
Septic Sacroiliitis: POMC
Sertoli Cell Tumor: DICER1
Sertoli-Leydig Cell Tumor: DICER1
Sertoli-Leydig cell tumor of ovary: DICER1
Serum Sickness: ALB
Serum alkaline phosphatase raised: PIGB
Severe Acute Respiratory Syndrome: ACE
Severe Aplastic Anemia: MASTL
Severe Combined Immunodeficiency with Microcephaly, Growth Retardation, and Sensitivity to Ionizing Radiation: NHEJ1
Severe Combined Immunodeficiency, Autosomal Recessive, T Cell Negative, B Cell Positive, NK Cell Positive: IL7R, PTPRC
Severe Combined Immunodeficiency, Autosomal Recessive, T Cell-Negative, B Cell-Negative, NK Cell-Positive: RAG2, RAG1
Severe Combined Immunodeficiency, Autosomal Recessive, T Cell-Negative, B Cell-Positive, NK Cell-Negative: JAK3
Severe Dengue: MICB, PLCE1, CLEC5A
Severe autosomal recessive muscular dystrophy of childhood - North African type (disorder): SGCG
